# Chronic Cerebral Hypoperfusion

Organism: Homo sapiens
Source: miEAA, HMDD precursor

microRNAs (1):
hsa-mir-96
